Organism: Homo sapiens
Source: miEAA, miRBase Seed family mature

microRNAs (1):
hsa-miR-127-3p

microRNA set: CGGAUCC
